DDA-TRIPHOSPHATE
Homo sapiens, Probes & Drugs

Targets (4):
- ERVW-4 (endogenous retrovirus group W member 4): biochemical pActivity 6.3
- GAG-POL: inhibitor
- POLB (DNA polymerase beta): biochemical pActivity 5.08
- P2RY1 (purinergic receptor P2Y1): partial agonist; biochemical pActivity 8.0
